# GO0031274 positive regulation of pseudopodium assembly

Organism: Homo sapiens
Source: miEAA, miRWalk GO mature

microRNAs (35):
hsa-miR-1-3p, hsa-miR-106b-5p, hsa-miR-1224-3p, hsa-miR-1229-3p, hsa-miR-135a-5p, hsa-miR-135b-5p, hsa-miR-137-3p, hsa-miR-148a-3p, hsa-miR-155-5p, hsa-miR-185-5p, hsa-miR-186-5p, hsa-miR-192-5p, hsa-miR-193b-3p, hsa-miR-195-5p, hsa-miR-21-5p, hsa-miR-210-3p, hsa-miR-215-5p, hsa-miR-216a-5p, hsa-miR-224-5p, hsa-miR-27a-3p, hsa-miR-29a-3p, hsa-miR-29b-3p, hsa-miR-29c-3p, hsa-miR-328-3p, hsa-miR-330-3p,
hsa-miR-335-5p, hsa-miR-375-3p, hsa-miR-484, hsa-miR-608, hsa-miR-615-3p, hsa-miR-652-3p, hsa-miR-7-5p, hsa-miR-877-3p, hsa-miR-93-3p, hsa-miR-941
